Organism: Mus musculus
Source: miEAA, GO Annotations indirect mature

microRNAs (9):
mmu-miR-132-3p, mmu-miR-17-5p, mmu-miR-20a-5p, mmu-miR-26a-5p, mmu-miR-335-3p, mmu-miR-344d-3p, mmu-miR-344e-3p, mmu-miR-410-3p, mmu-miR-590-3p

microRNA set: N-terminal peptidyl-lysine acetylation (GO:0018076)
